GO term: tRNA aminoacylation for protein translation
Species: Escherichia coli K-12
Database: Gene Ontology annotations
Description: The synthesis of aminoacyl tRNA by the formation of an ester bond between the 3'-hydroxyl group of the most 3' adenosine of the tRNA and the alpha carboxylic acid group of an amino acid, to be used in ribosome-mediated polypeptide synthesis.
Identifier: GO:0006418
Parent terms: is a tRNA aminoacylation; part of translation
Child terms with annotated genes: alanyl-tRNA aminoacylation (1); arginyl-tRNA aminoacylation (2); asparaginyl-tRNA aminoacylation (1); aspartyl-tRNA aminoacylation (1); cysteinyl-tRNA aminoacylation (1); glutamyl-tRNA aminoacylation (3); glutaminyl-tRNA aminoacylation (1); glycyl-tRNA aminoacylation (2); histidyl-tRNA aminoacylation (1); isoleucyl-tRNA aminoacylation (1); leucyl-tRNA aminoacylation (1); lysyl-tRNA aminoacylation (3); methionyl-tRNA aminoacylation (1); phenylalanyl-tRNA aminoacylation (2); prolyl-tRNA aminoacylation (1); seryl-tRNA aminoacylation (1); threonyl-tRNA aminoacylation (1); tryptophanyl-tRNA aminoacylation (1); tyrosyl-tRNA aminoacylation (1); valyl-tRNA aminoacylation (1)
Aspect: biological process
Evidence codes: IDA direct assay; IEA electronic annotation; IGI genetic interaction

Genes annotated directly (4):
- asnS (asparagine--tRNA ligase): acts upstream of or within, IDA PMID:1544480 | involved in, IEA
- lysS (lysine--tRNA ligase): acts upstream of or within, IGI with lysU PMID:7782306 | involved in, IEA
- lysU (lysyl-tRNA synthetase): acts upstream of or within, IGI with lysS PMID:7782306 | involved in, IEA
- thrS (threonine--tRNA ligase): acts upstream of or within, IDA PMID:330505 | involved in, IEA

Genes annotated directly: involved in, IEA (15):
cysS, hisS, trpS, tyrS, epmA, argS, aspS, leuS, metG, ileS, gltX, serS, valS, glnS, proS

Further genes annotated to more specific terms (6):
pheS, gluQ, glyQ, glyS, pheT, alaS
